Organism: Mus musculus
Source: MSigDB 2026.2.Mm, GO biological process

Members (171):
a, Actn4, Ap1g1, Ap1s2, Ap3b1, Ap3b2, Ap3d1, Ap3m1, Ap3m2, Ap3s1, Ap3s2, Arf1, Atp13a2, Atp9a, Baiap3, Bcl2l1, Bicdl1, Bicdl2, Bloc1s1, Bloc1s2, Bloc1s3, Bloc1s4, Bloc1s5, Bloc1s6, Borcs5,
Bsn, Btbd8, Cadps, Cadps2, Ccdc186, Cdh2, Cdh3, Cdk5, Chmp2a, Cln3, Cnih2, Cops5, Ctbp1, Ctnnb1, Dctn1, Dctn2, Dnm1, Dnm2, Dnm3, Dpysl2, Dtnbp1, Dync1i1, Eipr1, F8a, Fgfr2,
Fnbp1l, Fyco1, Gpr143, Hap1, Hgs, Htt, Ikbkg, Itga4, Kif13a, Kif13b, Kif16b, Kif1a, Kif1b, Kif1c, Kif28, Kif5a, Kif5b, Kif5c, Kifc1, Kifc2, Limk2, Lin7a, Lin7b, Lin7c, Lrrk2,
Madd, Magi2, Map2, Map2k1, Mapk8, Mecp2, Mlph, Mreg, Mylk2, Myo1a, Myo1c, Myo5a, Myo5b, Myo5c, Myo7a, Myrip, Nde1, Ndel1, Nlgn1, Nlgn2, Nlgn3, Nrxn1, Opn3, P2rx7, Pafah1b1,
Pcdh17, Pclo, Pdcd6ip, Pdzd11, Picalm, Pik3cg, Ppfia2, Prkcz, Prkn, Psen1, Pten, Rab11a, Rab11b, Rab17, Rab1a, Rab27a, Rab3a, Rab3gap1, Rab7, Rasgrp1, Rims1, Scrib, Sdc1, Sdc4, Sdcbp,
Shroom2, Slc2a4, Smpd3, Snap25, Snap91, Snapin, Snca, Snf8, Spg11, Stam, Steap3, Stk11, Stxbp1, Stxbp2, Stxbp3, Sybu, Syn1, Syn2, Syn3, Syndig1, Synj1, Syt10, Syt11, Syt4, Syt6,
Tanc2, Tcf7l2, Tcirg1, Tesk1, Tmem230, Tor1a, Tpgs1, Trak1, Trim46, Trim9, Tsg101, Unc13a, Unc13b, Unc13c, Unc13d, Uso1, Vps33a, Vps33b, Vps4a, Vps4b, Wasl

Set: GOBP_VESICLE_LOCALIZATION
vesicle localization
Exact source: GO:0051648
